ECGI10
Homo sapiens, Harmonizome dataset CCLE Cell Line Gene Expression Profiles

A immortal human esophagus-derived cell line cell that has the characteristics: Produce hypercalcemia in nude mice. PTH-related protein, IL-1alpha producing. (Cell Line Ontology, CLO_0051378)

Set type: cell line
Association: gene-cell line associations by differential expression of gene across cell lines
Measurement: gene expression by microarray

High expression (358):
IL33R, FGF21, TMEM182, SLC67A2, MIR205, TM9SF1, MIR22HG, KHNYN, PTPDC1, NLRP1, MIR205HG, SLFN5, RNF31, CCDC17, TRPV1, TTC39B, FLYWCH1, NFE2L1, BCL2L2, CLDN12, MIR31HG, ALOX12P2, UNC50, TENM1, L3MBTL1,
MXD1, IL18R1, FBXO16, SOX15, PHF3, LOC284080, ZNF319, TP63, TLCD2, OLAH, SACK1B, ANKEF1, PCK2, SEPTIN12, SPIRE1, LOC100128288, C1RL, PPP1R26, C14orf119, NIT1, CASP5, TSLIG2, KRABD2, LCN2, KRCC1,
HARBI1, IL1A, KLHDC7B, ALOX12, PLPP6, ZXDB, SLC7A5, COL28A1, MIS12, SLC33A1, KRT17, JAG1, YIPF4, CDC37L1, INVS, TMEM87A, RBM18, DNAH17, UBAP1, FLJ45513, RILPL1, RBAK, ENTR1, CHMP4A, TEKT3,
IL36G, SPOP, KDM4C, HAPSTR1, RAB3GAP1, ALG2, SETX, REM2, TPBG, TEP1, CDC27, SLC3A2, TSLP, SLC30A6, B4GALNT2, IRF9, DAD1, TNNT3, MAP2K4, RGS11, NRBP1, CFAP263, IFNE, NSRP1, SLC22A1,
RPP25L, ALOXE3, SLC35B1, RPS6, CXorf58, SLC52A1, DMRT3, METTL25B, GCC1, KRT6C, DENND4C, DMAC1, UBE2Z, IL24, WNT3, FLJ31104, CAPRIN2, HAUS6, CHMP1B, STAM2, MYEOV, RPL32P3, RRAGA, MOGS, LINC00479,
NDRG1, LOC100129550, SRP54, ZBTB26, IL1B, AADAC, CHST1, GID4, GMPR2, MON1B, OR51I1, MIPOL1, ITGA3, FOCAD, GOLGA1, IER3, LAMP3, AOC3, AOC2, ODR4, PEX19, VEGFA, SPATS2, TNFAIP2, ANKRD19P,
LYG1, SLC4A1AP, TGM1, SLC11A2, INHBE, CALCOCO2, CALCOCO1, HSPA13, LOC257396, HBE1, PHF20L1, MUC5AC, AP1G2, LOC100272217, LOC100507291, ZNF594, NAPG, SHOC1, CDNF, ANKRD29, EXD2, RFPL3S, DNAJC10, AQP3, GOLGA2,
GOLT1B, LTB4R, C17orf100, TRAF3IP2, MKKS, SCFD1, LOC646268, SLC49A4, ANAPC2, RNASE7, EEF1AKMT3, ZFAND1, ZFAS1, NEAT1, SP2, BRD10, DHRS7B, PPP4R4, ABCA13, CRIPAK, RHBDL1, TYMP, ACVR1C, RAB10, FLII,
MIR23AHG, PLGRKT, TOPORS, TXNIP, TMPRSS15, CYP4X1, PRSS21, PELP1, ECM2, BROX, GPCPD1, LOC100506469, DSG3, AKAP10, FAM220A, GTPBP2, PRKAB2, C5AR1, NECTIN4, KRT16, GABRB1, CRB3, SNAPC3, TTC17, MFAP3,
AARS1, FBXL14, SNHG29, LOC400655, ATRAID, COPA, SCN2A, UST, GOLGA5, ATP2A2, RIC1, LOC440981, CWC22, DUSP11, CREG2, CSNK1A1, DERL1, DMGDH, F11R, RNF149, AKIRIN2, USP14, HERPUD2, ACRBP, TDRD6,
GUCY2D, PIGL, COX19, DMRT1, ULK1, CCDC62, CEBPG, SHLD1, PHF21A, BEST1, ZDHHC21, RNF112, MMADHC, CALB1, KPNB1, ESRP1, MRPL10, NSMAF, GUSBP1, PPP4R1, ZNF641, FKTN, RNF6, ATP6V1E2, LYPD6B,
SLX4IP, C11orf58, GFPT1, ADHFE1, BRD3OS, CIRSR, TRADD, APTX, HBEGF, MMP28, SLC35F6, SLC13A3, C17orf67, ZUP1, OR51B4, FAM177A1, SLCO1A2, SRRM5, ATF6, UPP1, CCNA1, LINC02693, MAPKAPK5-AS1, TIMP4, AK3,
CNTN1, ENKUR, LOC90246, GAA, ITPRIPL2, LOC100132891, CAMSAP1, HTR2C, MAN1B1, CBX4, CLIP1, CSNK2A2, STX17, TMEM127, COX6B2, CLIP4, RABGGTA, TSSK4, RB1CC1, STX8, SEL1L, TMEM250, MBTPS1, NRARP, RABGAP1,
KANSL2, LOC100506974, KRTCAP3, DHRS7, PATL2, PABPC1L, PDHX, CCDC91, HORMAD1, UBXN2A, ZBTB43, SAMD14, DPH7, ZNF750, TRIB3, EAPP, DOLK, ZSCAN29, TLR2, LAMB3, SLC38A2, UNKL, EXD3, PTPN12, GLG1,
ATF3, UBXN2B, ZFP90, ASNS, USP43, LRAT, PEX16, CHAC1

Low expression (465):
ROMO1, CUTA, PSMA2, RBM3, HYCC2, USP48, XRCC5, PIF1, NFXL1, RALY, AHCY, FN3KRP, EPS15L1, UQCC5, TBCD, CENPU, RAB11A, POLR3H, KYAT3, TCF19, GUF1, TIMM10B, ATXN10, TUBA1B, LAP3,
CRACR2A, UROS, TONSL, SF3A3, PCSK7, DIAPH3, TMEM234, POP1, LOC100505570, RAD54L, EIF2B3, DUT, CDCA8, CHMP4B, H2AX, SUCLG1, PTP4A2, FARSB, ABCD1, DLGAP5, TRPC4AP, UTP20, ACAD9, RFC3, RELCH,
H1-4, NDUFA7, GTF2B, HADH, TOE1, ELP6, AKR7A3, TUBB, TIMM13, BUB3, IDH3G, PNKD, PRKG1, NCAPG, PCLAF, POC1A, ANAPC15, NDUFB3, COMMD4, CYB5R5, CSNK1G1, PPIL3, COMMD5, POLR2L, ATP5MG,
RRM1, DYNLRB1, PIGU, AMELX, KIF20A, CAT, GNPAT, SLC66A2, PPP2R2D, LOC100129098, LIG1, GFUS, SSTR1, TXNL1, THRAP3, AAR2, NDUFB2, MINDY1, PRDX3, MPI, HOTTIP, OLFM3, SMC1A, DLD, GTSE1,
ZFAND2B, MFF, ATP9B, ATP5F1D, ZHX3, MRPL23, EDDM3A, PER3P1, LOC100506558, KIF2C, CENPM, PEBP1, RRM2, DNAJC7, CNOT9, CLN6, POLA2, NHP2, SRSF7, POLH, DDX49, SUV39H1, MKI67, CTNNBL1, CST9,
ITGB3BP, TIMM10, KIF23, TRAIP, HJURP, SRMS, NDUFA11, CENPF, CKAP2, TMEM222, L3MBTL2, AKR7A2, MCM5, SNUPN, CDK4, CDR1, ZNF780A, FEN1, RHOA, MTFMT, DDX53, ZNF521, SRSF3, ZNF23, DCAF12L1,
SSTR5, ENY2, SETMAR, DTYMK, CA4, ASF1B, FANCM, MDH1, LIPE, RTTN, BTBD1, ARHGAP33, SGO2, BARD1, ZNF250, UBE2NL, PRC1, RECQL4, AP2S1, TUBG1, ABCB1, RAB2A, LRRC20, LINC01549, FUT9,
RUVBL2, PIN1, CDK5RAP2, ZNF367, CCNF, KCNB1, ATP5PB, DNAAF6, CCKAR, HIRIP3, SNRNP25, MLNR, UBAP2L, MBD1, FN3K, TSR2, KIF11, ZDHHC3, STOML1, RBM45, POLE, SCN1A, GBE1, CTPS1, LOC100505797,
MMP3, PI4K2B, WDR12, POLR1G, PHF20, DHRS12, KRTAP17-1, KAT2B, TEX11, VPS18, THEM6, KIFC1, NRK, TRNAU1AP, DTHD1, CPA6, E2F1, PAGR1, SRRT, CWC15, RIT2, HNRNPK, NDUFS5, CDK1, TOP2A,
CYB561D2, POLA1, STK32B, PRKACA, LDAH, LSM5, ARMCX3, COX8A, ICMT, FBXW9, INCENP, TEX261, GPR32, SCMH1, SCAND1, DRG1, DNAJC8, MCM6, EXTL1, MANEAL, ZNF442, VKORC1, YTHDF3, PXMP2, AKT2,
MS4A2, CDC25C, WDR76, TBC1D7, PRPF31, WDR77, HSD17B10, TIMM50, TMEM109, ADSL, CARTPT, DMAC2, WEE1, STARD9, CYREN, NDUFA2, CCND3, ERI3, HSPA14, NAPA, CSNK2B, ST7-AS1, CDC45, PAFAH1B3, SKIC8,
TCTA, ECHS1, TIMM23, SACK1D, PPIH, TMEM270, ACAT1, CEP250, RBFA, PTDSS2, ALDH9A1, HNRNPDL, PRELID1, RPE, CRTAM, SIRT2, TRA2A, DAP, NDRG3, DCPS, IRGM, ARV1, PARK7, BUB1B, ZNF609,
GABRA5, MTHFD1, MRPS11, UBE2N, KIF9, FAM76A, SPACA4, LILRA5, KIF15, CIAO2A, HDAC1, MED29, PARPBP, ZFTRAF1, TXNDC16, OGFOD3, MED4, LINC02860, DDX39A, PIAS1, PCNT, FAAP24, ZNF441, TMEM132C, TIMM21,
NCAPD3, EMCN, LSS, PSMA5, MCAT, MAIP1, INPP5B, PTDSS1, KIF4A, ARHGAP11A, CENPS, FAM47A, MIR1-1HG, CHMP6, RFX7, LOC100506016, FANCI, CNPPD1, UBE2D2, MELTF-AS1, NCAPG2, HCN2, MPND, CIT, CXXC1,
C1orf216, SMYD3, EZH2, CENPI, TACC3, CIP2A, MIS18BP1, ATP5F1C, CCDC34, KIF18A, RYBP, PYCR3, AP4B1, TMEM97, SPC25, PHTF2, DNAJC11, CCNA2, CAPZB, SIGLEC11, UBTF, CHID1, KIF2A, NDUFC2, SRSF10,
E2F8, ZNF142, VPS26B, USE1, IFT122, DHX15, OR10C1, DEPDC1B, MYL6, MYH4, KCTD4, NUSAP1, SKA1, LUM, CDKN2C, FAM162B, LOC285768, TMPO, TYMS, CDC20, CKLF, KDM4A, CHD6, LMNB1, SKA3,
OPN5, SUMO1, ZGRF1, LOC81691, MRTO4, PKHD1L1, DDB1, CDCA5, ERI1, BUD13, RPA2, SNX1, CCNE2, CCNB1, VPS33B, ATIC, TIPE1, NDUFA3, CD14, BRCC3, TMEM201, PUF60, ANKRD18A, PTTG1, AURKA,
BIRC5, TMEM145, KRT222, LANCL1, UBL7, SPIC, CHRD, INSL5, CHM, PPCDC, FH, ZNF407, SEPTIN2, BRIP1, CADPS, SLC28A2, CENPK, ATRNL1, IL17A, MAP3K3, PAICS, ILKAP, MASTL, SFRP5, TBC1D10C,
TRAV36DV7, NDUFS1, LINC01963, CDH9, CLSPN, PRPF19, MAGEB4, FBL, SNX4, APLN, COPS9, ZNF214, SRM, ALDH4A1, ALDH1A1
